# non-arteritic anterior ischemic optic neuropathy

Organism: Mus musculus
Source: Rat Genome Database disease ontology annotations
Evidence codes: IDA direct assay; ISO sequence orthology

An anterior ischemic optic neuropathy that is characterized by near-complete vision loss caused by acute ischemic damage to the optic nerve due to non-inflammatory small vessel disease.

Genes annotated directly (7):
- Ace (angiotensin I converting enzyme): onset, ISO PMID:21633717
- Crp (C-reactive protein, pentraxin-related): ISO PMID:15206651
- F5 (coagulation factor V): ISO PMID:15043529
- Gp1ba (glycoprotein 1b, alpha polypeptide): ISO from OMIM; ISO from ClinVar PMID:10089893
- Itgb3 (integrin beta 3): susceptibility, ISO PMID:20162297
- Mthfr (methylenetetrahydrofolate reductase): susceptibility, ISO PMID:20162297
- Ntrk2 (neurotrophic tyrosine kinase, receptor, type 2): treatment, IDA PMID:30273053

Identifier: DOID:0050864
Synonyms: NAION; non-arteritic AION; non-arteritic anterior ischaemic optic neuropathy; nonarteritic anterior ischaemic optic neuropathy; nonarteritic anterior ischemic optic neuropathy
Parent terms: is a anterior ischemic optic neuropathy
